Organism: Xenopus tropicalis
Source: Alliance of Genome Resources disease annotations
Evidence codes: IEA electronic annotation

Associated genes (2):
- alx4 (ALX homeobox 4): implicated via orthology, IEA based on ALX4 (Hsa), Alx4 (Mmu)
- msx2 (msh homeobox 2): implicated via orthology, IEA based on MSX2 (Hsa), Msx2 (Mmu)

Disease: parietal foramina
An inherited neural tube defect that is characterized by enlarged openings in the parietal bones of the skull, has material basis in mutation in the ALX4 gene or MSX2 gene.
Identifier: DOID:0060285
Synonyms: Caitlin marks; Catlin marks; Cranium Bifidum, Hereditary; Cranium Bifidum Occultum; Enlarged Parietal Foramina; foramina parietalia permagna
Parent terms: is a neural tube defect; is a Encephalocele
